# PMC4986688 F1a

Organism: Homo sapiens
Source: Enrichr library PFOCR Pathways 2023
Set type: genes read from a pathway figure of a published paper
Resource: https://pfocr.wikipathways.org/

Genes (10):
- CD4 (CD4 molecule)
- CD40 (CD40 molecule)
- IFNE (interferon epsilon)
- IL10 (interleukin 10)
- IL13 (interleukin 13)
- IL21 (interleukin 21)
- IL22 (interleukin 22)
- IL22B
- IL4 (interleukin 4)
- IL6 (interleukin 6)

Study: PMC4986688
